Golgi lumen
Schizosaccharomyces pombe, Gene Ontology annotations

The volume enclosed by the membranes of any cisterna or subcompartment of the Golgi apparatus, including the cis- and trans-Golgi networks.

Identifier: GO:0005796
Synonyms: Golgi apparatus lumen
Parent terms: is a intracellular organelle lumen; part of Golgi apparatus
Aspect: cellular component
Evidence codes: IBA biological aspect of ancestor; IEA electronic annotation

Genes annotated directly (3):
- grx3 (CIA machinery monothiol glutaredoxin Grx3): is active in, IBA
- rud3 (golgin protein Rud3): located in, IEA
- SPOM_SPCC613.03 (calcium ion binding protein): located in, IEA
